CAPNS2 (Homo sapiens): relations recorded in MSigDB transcription factor motif sets

CAPNS2 has its expression controlled by AR; MECOM.